Organism: Mus musculus
Source: miEAA, GO Annotations indirect mature

microRNAs (4):
mmu-miR-188-5p mmu-miR-448-5p mmu-miR-3968 mmu-miR-694

microRNA set: chlordecone reductase activity (GO:0047743)
